GO term: tRNA 5-taurinomethyluridine synthase activity
Species: Macaca mulatta
Database: Gene Ontology annotations
Description: Catalysis of the reaction: 5,10-methylenetetrahydrofolate + taurine + GTP + H2O + uridine34 in tRNA + A = 7,8-dihydrofolate + GDP + phosphate + 5-taurinomethyluridine34 in tRNA + H+ + AH2.
Identifier: GO:0160236
Parent terms: is a transferase activity; is a catalytic activity, acting on a tRNA
Aspect: molecular function
Evidence codes: IBA biological aspect of ancestor; IEA electronic annotation

Genes annotated directly (1):
- MTO1 (mitochondrial tRNA translation optimization 1): contributes to, IEA; IBA
